Organism: Homo sapiens
Source: KEA3, Cheng.PPI library
Content: binding partners compiled by Cheng and colleagues

Interacting proteins (50):
- PLCG2 (phospholipase C gamma 2)
- PLXNA1 (plexin A1)
- AIMP2 (aminoacyl tRNA synthetase complex interacting multifunctional protein 2)
- SRC (SRC proto-oncogene, non-receptor tyrosine kinase)
- CSNK1D (casein kinase 1 delta)
- FYN (FYN proto-oncogene, Src family tyrosine kinase)
- SHC2 (SHC adaptor protein 2)
- JAG1 (jagged canonical Notch ligand 1)
- BTRC (beta-transducin repeat containing E3 ubiquitin protein ligase)
- CRK (CRK proto-oncogene, adaptor protein)
- PLCG1 (phospholipase C gamma 1)
- CSF2RB (colony stimulating factor 2 receptor subunit beta)
- MET (MET proto-oncogene, receptor tyrosine kinase)
- GNA11 (G protein subunit alpha 11)
- ITGB3 (integrin subunit beta 3)
- FLT4 (fms related receptor tyrosine kinase 4)
- SHC1 (SHC adaptor protein 1)
- RASA1 (RAS p21 protein activator 1)
- FBXW11 (F-box and WD repeat domain containing 11)
- VEGFA (vascular endothelial growth factor A)
- ANXA5 (annexin A5)
- VEGFD (vascular endothelial growth factor D)
- CUL1 (cullin 1)
- PTPN11 (protein tyrosine phosphatase non-receptor type 11)
- TIMP3 (TIMP metallopeptidase inhibitor 3)
- IQGAP1 (IQ motif containing GTPase activating protein 1)
- CDH5 (cadherin 5)
- VEGFC (vascular endothelial growth factor C)
- DNM2 (dynamin 2)
- HSP90AA1 (heat shock protein 90 alpha family class A member 1)
- GRB10 (growth factor receptor bound protein 10)
- YES1 (YES proto-oncogene 1, Src family tyrosine kinase)
- ATR (ATR checkpoint kinase)
- GRB2 (growth factor receptor bound protein 2)
- NCK1 (NCK adaptor protein 1)
- GNAQ (G protein subunit alpha q)
- CAV1 (caveolin 1)
- SH2D2A (SH2 domain containing 2A)
- ACP1 (acid phosphatase 1)
- STAT1 (signal transducer and activator of transcription 1)
- COL18A1 (collagen type XVIII alpha 1 chain)
- NRP1 (neuropilin 1)
- CTNNB1 (catenin beta 1)
- BMX (BMX non-receptor tyrosine kinase)
- FLT1 (fms related receptor tyrosine kinase 1)
- P2RY2 (purinergic receptor P2Y2)
- FRS2 (fibroblast growth factor receptor substrate 2)
- SYNGAP1 (synaptic Ras GTPase activating protein 1)
- SHB (SH2 domain containing adaptor protein B)
- PTPN6 (protein tyrosine phosphatase non-receptor type 6)

Kinase: KDR (kinase insert domain receptor)
